# MYC (MYC proto-oncogene, bHLH transcription factor) (part 9 of 9)

Organism: Homo sapiens
Source: UniBind robust binding sites
Method: ChIP-seq peaks with a well-placed motif match, within 1000 bases of a transcription start site; from most of the collection's experiments

Genes with a site, most supported first, continued:
AC120498.2 UBE2I-AS1 ENSG00000279930 AL031600.3 ENSG00000260051 MIR3177 HS3ST6 MIR4516 BRICD5 DNASE1L2 AC009065.1 MIR6767 AC106820.3 ENSG00000260272 PRSS41 LOC100128770 RNU1-22P AC108134.3 ZNF205 DNASE1 AC005736.2 TMEM114 RNA5SP404 TVP23A TNFRSF17
ENSG00000175604 AC007601.2 ENSG00000279410 ENSG00000279415 AC009152.6 AC099518.6 MIR3680-1 AC005632.6 IL21R-AS1 RNY1P10 SULT1A2 PAWRP2 AC133550.2 CD19 ENSG00000284685 AC009093.4 ENSG00000290680 ENSG00000289181 AC009133.3 TLCD3B SEPTIN1 AC116348.3 CTF2P ENSG00000279196 STX1B
PYDC1 ITGAM ITGAX AC093520.1 AC023824.1 LOC112268173 LOC105371200 TP53TG3GP ENSG00000260984 LINC01566 ENSG00000269622 C2orf69P1 LOC100421259 ABCC11 LINC02179 LOC124903770 ENSG00000260249 AC007728.3 LOC102723323 AC018553.1 CAPNS2 AC026461.3 MT1JP CETP CFAP69P1
ADGRG5 DRC7 ENSG00000260186 CDH11 CMTM2 AC044802.2 ENSG00000280214 NRN1L ENSG00000289991 ENSG00000289618 ENSG00000261864 RNU6-1262P RNU4-30P SMPD3 AC099521.3 ENSG00000261395 AC010547.2 SNORD71 AC009075.1 AC009120.2 VAT1L AC092376.1 AC009159.2 ENSG00000279378 AC108097.1
AC009148.1 ENSG00000279841 LOC101928417 AC009063.3 AC040169.4 SLC38A8 ADAD2-AS1 AC092275.1 GSE1-AS1 ENSG00000279907 ENSG00000268804 AC092723.4 AC092723.3 AC135012.2 LINC02135 ENSG00000268754 LINC00917 ENSG00000289336 CA5A MIR5189 AC138028.4 ENSG00000261226 LINC00304 CMPK1P2 RPH3AL-AS1
AC144836.1 BHLHA9 ENSG00000279040 ENSG00000279340 ENSG00000280242 RAP1GAP2-AS1 ASPA ENSG00000262903 ENSG00000263312 AC118754.2 ALOX15 TM4SF5 ENSG00000230201 SCIMP ENSG00000262961 LOC339166 LOC105371509 ENSG00000279296 SPICP3 ASGR1 TNK1 DNAH2 TMEM88 ALOX15B LOC124903916
RNF222 AC087501.2 AC027045.2 AC015908.4 SHISA6 AC005548.1 ENSG00000280168 AC005277.2 ENSG00000230647 ENSG00000279567 RPL9P2 ENSG00000179277 ENSG00000237057 ENSG00000227790 ENSG00000290377 LOC124903940 NEK4P2 AC022596.2 TNFRSF13B ENSG00000260328 RNU6-767P ENSG00000278864 AC055811.3 ENSG00000280198 ENSG00000154874
ENSG00000291090 FOXO3B ZNF286B AC107982.2 LOC124904114 ENSG00000265185 ENSG00000227078 LOC105371574 ENSG00000262681 ENSG00000225014 ENSG00000266885 RPS16P8 ENSG00000265453 SYPL1P2 AC061975.1 ENSG00000264066 MIR4732 SEZ6 AC104984.1 SLC6A4 AC127024.2 ENSG00000265118 MIR4724 ENSG00000265574 ENSG00000266718
ENSG00000264458 SPACA3 ENSG00000265356 AC004223.4 SLFN12 CCL14 CCL3-AS1 CCL3 AC243829.1 HNF1B MIR4726 LOC105371762 MIR6779 RDM1P5 ARL5C STAC2 ENSG00000265460 MIR4728 ENSG00000264663 RARA-AS1 ENSG00000279775 KRT10-AS1 KRT23 KRTAP2-3 KRTAP4-6
KRTAP4-4 ENSG00000248807 DNAJC7 ZNF385C HSPB9 HCRT ENSG00000289579 HSD17B1P1 ENSG00000280183 TMEM106A RNU6-406P ENSG00000267166 AC007993.2 PYY NAGS AC003043.1 DBF4B MIR6783 RNA5SP443 CRHR1 MIR5089 AC068234.3 OSBPL7 ENSG00000289599 HOXB2
AC103702.1 HOXB8 HOXB-AS4 AC091179.1 LOC124900395 ENSG00000248895 B4GALNT2 ABI3 GNGT2 AC091180.3 ENSG00000279036 AC006487.2 TMEM92 ENSG00000279792 CHAD CACNA1G-AS1 LOC101927253 MSI2-AS1 AC015813.1 RNU6-450P ENSG00000274378 ENSG00000280852 CHCT1 TBX4 AC005901.1
AC005828.5 ENSG00000125695 GH1 AC127029.2 PRR29 ENSG00000265982 ENSG00000291117 CACNG5 ENSG00000279361 ENSG00000267472 AC007780.1 CPSF4L DNAI2 CD300H FADS6 TRIM80P AC022211.3 ENSG00000228007 AC087289.1 AC015802.5 ST6GALNAC1 AC016168.1 AC111182.1 AC111182.2 AC111170.1
ENSG00000283914 LINC01993 RNU6-638P LINC01979 LOC124904072 CARD14 AC087741.1 ENSG00000279273 AC127496.3 LOC400627 AC127496.6 AC127496.5 MIR1250 AC027601.4 ENSG00000263154 MIR6786 PPP1R27 ENSG00000262831 ENSG00000263585 ENSG00000279372 AC129510.1 AC132872.3 AC132938.2 ZNF750 AC130371.2
AC144831.1 CLUL1 AP001178.3 RNU6-340P IGLJCOR18 DLGAP1-AS5 AC006566.1 AP001531.1 RN7SL862P TXNDC2 LINC01254 AP001099.1 ENSG00000266604 ENSG00000263682 MIR7153 ENSG00000267165 ENSG00000267292 ENSG00000267656 ANKRD30B MIR133A1 AC091588.1 AC091588.2 PSMA8 ENSG00000271238 AC015563.2
ENSG00000228835 MIR187 AC055840.1 ENSG00000279543 MIR924HG KC6 LOXHD1 ENSG00000279354 SKOR2 ENSG00000287673 MIR4527HG RNA5SP456 AC100778.2 SRP72P1 SKA1 DCC SNORA37 CCDC68 AC105105.1 ENSG00000252284 ALPK2 ENSG00000224367 GRP RAX ENSG00000267497
ENSG00000264845 ENSG00000264340 ENSG00000283452 LINC01893 AC103808.1 AC103808.5 AC124254.2 AC123786.1 ENSG00000279637 ENSG00000267287 KCNG2 ENSG00000282508 SPMAP2 GZMM MIR3187 AZU1 ELANE CFD AC005379.1 AC004528.2 ENSG00000290166 ENSG00000279488 APC2 AC012615.4 MIR1227
MIR4321 AC092068.1 MIR7850 AC006538.3 RPL35P10 ENSG00000267436 GIPC3 AC004637.1 RAX2 SNORD37 MIR4746 ENSG00000280239 FUT5 MIR3940 ENSG00000269546 C3 ENSG00000269680 ENSG00000269711 CLEC4G RPL21P129 TGFBR3L ENSG00000268149 AC010336.2 AC010336.6 PRAM1
AC092316.1 OR7E18P ZNF560 AC008567.2 ZNF426 ZNF426-DT COL5A3 AC011511.3 AC011461.1 AP1M2 MIR6886 ENSG00000279807 ENSG00000267174 AC011472.3 RGL3 ZNF439 ZNF763 ZNF844 ZNF136 ZNF709 ENSG00000269755 ENSG00000230310 ENSG00000269242 AC010422.2 GNG14
MIR5684 KLF1 CACNA1A ENSG00000267582 AC011509.3 MIR6795 AC004257.1 OR10H1 ENSG00000267517 HSH2D ENSG00000280332 NWD1 AC008737.1 USHBP1 CCDC194 JAK3 ENSG00000269145 AC010335.1 ENSG00000259242 ZNF682 ZNF90 ENSG00000224864 ZNF66 ZNF728 ZNF730
AC074135.1 VN1R90P LINC01224 ENSG00000275201 ZNF726 AC005381.1 AC008991.1 LOC124904682 AC008798.3 ENSG00000267692 TDRD12 AC008736.2 SLC7A10 ENSG00000277013 ENSG00000289539 ENSG00000269811 ENSG00000279971 ENSG00000270281 MIR6887 ENSG00000221857 FXYD1 ENSG00000279619 MAG MIR5196 FFAR2
GAPDHS ATP4A COX6B1 PRODH2 AC016590.4 ENSG00000291089 AC011479.3 RASGRP4 RYR1 AC008982.2 NCCRP1 RPS29P26 LOC100129935 LGALS17A AC011510.1 AC243967.3 LYPD4 MIR6797 AC011497.1 CXCL17 ENSG00000230558 AC005392.1 ZNF230 ZNF230-DT ZNF235
ZNF112 CEACAM22P CEACAM19 ENSG00000280087 ENSG00000224916 APOC4 APOC2 AC011481.1 GIPR ENSG00000268434 IGFL2 ENSG00000269637 AC011484.1 PTGIR AC008635.1 SNORD23 TPRX2 PLA2G4C-AS1 KCNJ14 SACK1E FUT2 LOC105372432 PLEKHA4 CGB7 ENSG00000283251
SLC17A7 COX6CP7 ADM5 IZUMO2 NAPSA ASPDH ACP4 LOC105372441 KLK3 KLK4 KLK11 ENSG00000267990 CD33 ENSG00000268267 AC018755.1 AC018755.5 ZNF836 ENSG00000267827 AC010320.1 MIR6801 ZNF701 AC010328.1 ZNF415 VN1R103P HMGN1P32
TMC4 LILRB3 MIR4752 TTYH1 LILRA2 LILRB1 GP6 TNNI3 TMEM190 MIR6805 ENSG00000279959 ENSG00000242411 ENSG00000266907 AURKC ZNF805 ZNF304 AC005261.2 ZNF776 ZNF418 ZSCAN1 LOC100887072 RNU6-1337P MIR6807 LOC105373346 LOC105373352
AC113607.1 AC105450.1 AC144450.1 ENSG00000232057 MYT1L AC010907.2 LINC01249 LOC112268411 PIK3CDP1 GRASLND ENSG00000230515 LOC101929510 ENSG00000242136 ENSG00000230952 LOC100506405 MYCNUT MYCNOS AC130710.1 CYRIA AC008164.1 RN7SKP168 ENSG00000235911 SLC7A15P AC012065.1 RPS25P3
LINC01822 AC009228.1 POMC KCNK3 GCKR SPATA31H1 SUPT7L SLC4A1AP ENSG00000227938 NLRC4 AC007378.1 VIT AC009229.2 AC016995.1 ENSG00000235586 GALM ENSG00000225900 CDKL4 AC009413.2 LINC02898 ENSG00000286796 PLEKHH2 ENSG00000278957 ENSG00000276229 ENSG00000277311
ENSG00000277809 RPL36AP14 AC073283.1 AC073283.2 RN7SKP119 ENSG00000271707 ENSG00000229831 COMMD1 ENSG00000242735 AC093159.1 LINC00309 ENSG00000288932 LINC01805 RPS10P9 VTRNA2-2P LINC03050 AC017083.2 ENSG00000232228 ENSG00000229948 SMANTIS FIGLA ATP6V1B1 ANKRD53 OR7E46P RNU6-105P
NOTO C2orf78 ENSG00000271536 ENSG00000234521 ENSG00000230477 LRRTM1 ENSG00000228225 AC106874.1 TCF7L1-IT1 VAMP5 ENSG00000290104 ENSG00000224607 AC027612.5 ENSG00000291142 SOWAHCP5 ANKRD33BP1 AC092636.1 ENSG00000271402 FAHD2B ENSG00000279791 LOC105373508 IL33R LOC124908058 GPR45 AC018802.2
ECRG4 CD8B2 LINC01885 ENSG00000271284 EDAR ENSG00000282033 RGPD6 ENSG00000231536 AC108463.2 AC012442.2 NT5DC4 LOC124907871 IL38 IL1RN ZNG1B AC110769.1 CFAP221 AC018866.1 ENSG00000270815 MIR4783 RNU6-395P ENSG00000204399 ENSG00000291116 CCDC74B KLF2P2
FAR2P2 ENSG00000223349 ENSG00000290700 ENSG00000284659 ENSG00000214077 TOMM40P4 AC093787.2 ENSG00000226886 RN7SKP103 HNMT ENSG00000226213 LINC01876 AC005042.2 PKP4-AS1 ENSG00000213189 MIR6888 PLA2R1 LOC100131736 ENSG00000225813 AC009487.1 AC009487.3 ENSG00000236107 RN7SKP152 CTAGE14P MIR4774
ENSG00000213981 AC104088.3 ENSG00000213148 AC093459.1 ENSG00000237380 HOXD4 ENSG00000213126 ENSG00000226564 RPL27AP3 AC009315.1 ENSG00000227227 ZSWIM2 RN7SKP179 ENSG00000274845 ENSG00000235218 AC010983.1 AC114760.2 HECW2-AS1 AC011997.1 SEPHS1P6 BICD1P1 CFLAR-AS1 CASP10 CDK15 ENSG00000289026
SNORD70 CD28 ATP5POP1 CRYGD PTH2R ENSG00000234281 ENSG00000177261 VIL1 CYP27A1 AC068946.3 ENSG00000232789 DES AC009955.2 AC019211.1 KCNE4 MIR4439 AC062015.1 RNU6-268P GPR55 AC012507.3 B3GNT7 AC017104.3 SNORA75 SNORD20 RPL21P35
ENSG00000204121 LOC101928881 ENSG00000289129 AC114812.2 AC005538.3 LOC105373953 AC012485.2 MIR4269 GPR35 MAB21L4 TANAR GAL3ST2 ENSG00000215023 LOC124905349 DEFB132 ENSG00000234282 TMEM239 OXT UBOX5-AS1 HSPA12B AL031670.1 RN7SL498P AL035461.2 SYNCRIPP1 LAMP5
MIR6870 AL050320.1 PPIAP17 ENSG00000287410 RN7SL14P RPS19P1 RN7SL690P RN7SL607P RPS15AP1 ENSG00000278410 LINC01726 LINC00261 ENSG00000279447 LINC00656 CST9 ENSG00000286117 AL157413.1 CST7 ENSG00000175170 ENSG00000283123 ENSG00000290901 DEFB122 RNA5SP481 HCK TSPY26P
LOC101929698 BPIFB2 ENSG00000181741 AL109923.1 MT1P3 SACK1C ENSG00000242507 ENSG00000272897 MYL9 NNAT ENSG00000235044 ENSG00000285144 LOC149684 AL391095.3 ENSG00000235408 SNORA71A ADIG ENSG00000289012 ARHGAP40 ENSG00000229976 LINC01370 ENSG00000233711 IFT52 Z98752.4 RN7SL443P
GDAP1L1 ENSG00000168746 ENSG00000226243 KCNS1 WFDC10A RNU6ATAC38P CD40 ZNF334 AL357558.3 LINC00494 AL121888.1 RNU6-919P KRT18P4 ENSG00000231265 PELATON AL133230.1 RIPOR3 MIR3194 RPL29P35 SALL4 AL391097.2 ENSG00000231703 ENSG00000287886 AL109806.2 ENSG00000124097
AL354984.1 LINC01711 EDN3 ENSG00000176659 LOC105372703 MIR4758 ENSG00000275437 LOC105372710 AL499627.2 LOC105376995 ENSG00000174403 MIR1-1HG ENSG00000277496 AL117379.1 ENSG00000125514 LINC01056 AL096828.6 MIR3196 LOC100130587 AL353658.2 SRMS HELZ2 AL121845.4 MIR1914 C20orf204
NPBWR2 AC079801.1 LOC102724560 LINC01667 ENSG00000275945 AP003900.1 IGHV1OR21-1 ENSG00000277572 SAMSN1 AJ009632.2 SNORD74B AP001172.2 TMPRSS15 MIR548XHG MSANTD2P1 RNU2-55P ENSG00000279534 LINC00515 AP001596.1 CYYR1-AS1 ADAMTS5 LINC00161 AF124730.1 KRTAP19-4 RPS5P2
AP000317.1 ENSG00000230212 ENSG00000226054 RNU6-696P ENSG00000227406 DSCAM AP001619.2 TFF1 LINC01671 AP001626.1 CBS ENSG00000237864 AP001046.1 ENSG00000289546 KRTAP10-2 KRTAP10-6 KRTAP10-12 TSPEAR LINC00163 MTCO1P3 COL18A1-AS2 AL133493.2 SPATC1L LOC128092249 DUXAP8
XKR3 ENSG00000253460 GAB4 CECR3 ENSG00000231004 ENSG00000229492 SLC25A18 LINC00528 ENSG00000093100 RIMBP3 AC007326.2 ENSG00000283583 ENSG00000231086 ENSG00000281548 MIR185 ENSG00000215493 ENSG00000290981 AIFM3 SLC7A4 AC002472.1 ENSG00000291240 ENSG00000284665 ENSG00000253794 PRAMENP ENSG00000253874
IGLVV-66 IGLVIV-65 ENSG00000253242 ENSG00000227710 IGLV6-57 ENSG00000232603 IGLVVII-41-1 ENSG00000253889 IGLV1-36 ZNF280A IGLV2-33 IGLV2-23 IGLV3-22 IGLV3-12 ENSG00000289120 IGLC3 ENSG00000211682 LOC124905170 FBXW4P1 ENSG00000290449 ENSG00000227755 AP000345.3 IGLL1 ENSG00000251357 SUSD2
BCRP3 LHFPL7 AL022323.4 AL022329.3 ENSG00000226912 ENSG00000231369 AL020994.1 ENSG00000274342 Z93930.3 ENSG00000227201 ENSG00000289888 SEC14L2 MORC2-AS1 AC005005.3 RNA5SP496 ENSG00000233733 SLC5A4 CPSF1P1 AL022334.2 MB APOL3 CYTH4 ENSG00000272694 MFNG AL031587.4
AL031587.2 SLC16A8 TMEM184B-AS1 RN7SL704P ENSG00000228620 ENSG00000286440 AL021707.8 DNAL4 APOBEC3C ENSG00000284554 ENSG00000259421 ENSG00000225720 APOBEC3H ENSG00000279833 CACNA1I ENSG00000235647 ENSG00000229999 ENSG00000272834 ENSG00000227413 CHADL MIR33A MIR378I RN7SKP80 Z82214.1 SCUBE1
ENSG00000231801 ENSG00000231711 FP325332.1 ENSG00000230634 LOC124905142 LOC124905143 Z97192.1 Z97192.3 ENSG00000236867 AL034546.1 CR559946.2 ENSG00000273272 CPT1B IL5RA ENSG00000275981 ENSG00000224808 SRGAP3-AS3 IL17RE ENSG00000224771 ENSG00000288969 VN1R20P RNU7-10P ENSG00000214286 ENSG00000289130 NEK10
AC099535.2 ENSG00000235493 ENSG00000199927 LOC124906377 KLHL25P1 GADL1 POLE4P1 CCR4 MIR128-2 RNU7-73P SNORA6 AC099332.1 MRPS31P1 RPL7AP83 KLHL40 ZNF662 C3orf86P ZKSCAN7 ZNF660 ENSG00000236869 CLEC3B ENSG00000252410 CCR2 MYL3 ENSG00000236409
SPMIP3P1 RPS27P30 MIR425 ENSG00000270441 ENSG00000232352 ENSG00000273356 ENSG00000173366 PPP2R5CP ITIH4-AS1 MIR8064 RPS8P5 AC135507.1 LOC124906379 FEZF2 RN7SL863P FRMD4B RN7SL418P SAMMSON AC134508.2 LOC124909396 ENSG00000241622 DUX4L26 RPL23AP49 ENSG00000244461 LINC00506
AC109129.1 ENSG00000250562 MIR3921 ENSG00000232830 AC020651.1 ENSG00000241754 TUBBP11 ENSG00000239828 HHLA2 DPPA4 ENSG00000289358 NECTIN2P1 ZBED2 ENSG00000242770 AC128687.3 ZBTB20-AS4 B4GALT4-AS1 ILDR1 CASR PARP15 PARP14 ENO1P3 SNX4 ENSG00000241439 ALG1L1P
CFAP100 CFAP100-DT UROC1 AC112482.2 ENSG00000288769 AC117480.1 ENSG00000290001 AC108673.3 RN7SL752P ENSG00000249098 ACKR4 BFSP2-AS1 AC010207.1 ENSG00000214289 AC016931.1 SOX14 LINC01210 AC007159.1 ENSG00000286396 ENSG00000242244 PRR23C AC110716.1 ENSG00000249305 ENSG00000288585 RNU6-509P
AC107021.1 AC093001.2 ENSG00000240216 EEF1A1P45 ENSG00000241143 AC078816.1 AADACP1 ENSG00000289315 ENSG00000242561 LOC105374171 KCNAB1 ENSG00000239706 VEPH1 MLF1-DT AC080013.3 LINC01192 CLDN11 ENSG00000285218 SLC2A2 ENSG00000279862 LINC02068 NAALADL2 ENSG00000226779 RN7SKP52 AC026355.3
LINC02015 LOC105374235 ENSG00000237978 KLHL6 HTR3D EHHADH-AS1 ENSG00000229704 LIPH NMRAL2P RNU6-1105P BCL6-AS1 TMEM207 UTS2B AC117469.1 LRRC15 AC233280.1 ARL8BP1 ENSG00000289828 SDHAP4 MIR922 RNU6-621P RNU6-821P ZNF876P AC092574.2 SLC49A3
PCGF3-AS2 RNF212 AC092535.4 ENSG00000215367 SCARNA22 SPICP5 ENSG00000290180 MSANTD1 RPL7AP29 ENSG00000237170 LINC01587 CFAP184-OT1 ENSG00000245468 LINC02517 FAM86MP AC105916.1 SLC2A9-AS1 RAF1P1 CLNK ENSG00000249334 FGFBP1 ENSG00000283219 SLC34A2 LINC02506 AC093606.1
AL136537.1 ENSG00000280015 TLR6 LOC105374428 ENSG00000248283 GABRA4 LOC124900886 ZAR1 RN7SKP30 SPINK2 RNU6-95P TMPRSS11E UGT2B7 AMBN ENAM-AS1 RNU6-520P RNU6-784P NPFFR2 CXCL6 PF4 ART3 SHROOM3 AC107072.1 RPL7P17 NAA11
RMP24P1 ENSG00000250546 RPL6P13 GPRIN3 MMRN1 ENSG00000248817 AC097520.2 ENSG00000248511 ENSG00000248740 TACR3 AC004069.1 ARHGEF38 ENSG00000250522 DKK2 ENSG00000249257 RNF14P2 LOC105377366 ENSG00000288685 TUBB8P3 LINC02945 ALPK1 NDST3 ENSG00000291201 AC053545.1 ENSG00000275647
ENSG00000250191 AC018680.1 LOC105377451 ENSG00000201533 ENSG00000290022 MGAT4D ENSG00000280262 UCP1 FREM3 C4orf51 ENSG00000280219 TMEM184C ENSG00000251298 MIR4799 RNU7-194P ENSG00000251455 LOC102724700 ENSG00000248571 TLR2 SFRP2 NPY2R ENSG00000250538 ENSG00000250910 LOC105377503 RXFP1
ENSG00000289249 LINC02275 ENSG00000289179 MIR3945HG LINC02436 KLKB1 ENSG00000250971 AC026740.1 TERLR1 LINC01511 ENSG00000279222 ENSG00000259603 AC106799.1 AC010266.1 LINC02102 AC116361.1 ENSG00000279698 ENSG00000271980 AC092336.1 LINC02212 ENSG00000251196 ENSG00000250576 ENSG00000286970 RNA5SP180 LINC02217
PRDM9 ENSG00000248156 PURPL ENSG00000250984 AC022447.3 LINC02160 RNU6-923P AGXT2 IL7R SLC1A3-AS1 AC026741.1 LINC02104 CFAP53P1 AC104119.1 FGF10 FGF10-AS1 B3GNTL1P1 LINC02105 HSPB3 ENSG00000280159 ENSG00000249410 GAPT ENSG00000271257 HTR1A RNU6-294P
TILRLS ENSG00000220986 SNORA50D CARTPT ENSG00000242602 MIR4804 CRHBP OTP ENSG00000290550 RPL10AP9 RNU6-606P AC020930.1 ENSG00000245526 ENSG00000278905 GGCTP1 AC099509.2 ERAP2 ENSG00000250391 SLCO4C1 AC010406.1 AC024587.2 USP7P1 EPB41L4A-AS3 LVRN ARL14EPL
TUBAP15 LOC102467226 ZNF474-AS1 RN7SKP117 ENSG00000250602 CTXN3 ENSG00000250564 RN7SL541P MTCYBP18 MTND6P4 EPIST AC008406.2 LINC02900 ENSG00000232174 SLC23A1 STING1 ENSG00000249689 ENSG00000283602 PCDHA2 PCDHAC2 AC010223.1 PCDHB2 PCDHB3 PCDHB6 PCDHB12
PCDHGB1 AC005618.3 PCDHGA10 PCDHGB7 RN7SL68P PCDHGC4 ENSG00000287726 PCDH12 ENSG00000280047 AC005592.2 AC008652.1 GPR151 JAKMIP2 CDX1 ARSI ENSG00000286331 ZNF300P1 AC011374.1 GRIA1 HAVCR1 SOX30 LINC02159 LOC101927908 AC008708.1 ENSG00000279739
ENSG00000254192 ENSG00000253269 FOXI1 LCP2 ENSG00000253966 LOC105377724 ENSG00000253218 LINC01944 LINC01574 ENSG00000248996 ENSG00000246596 ENSG00000290968 RN7SL646P ZNF454 GRM6 ADAMTS2 LTC4S AC034213.1 RPL13P10 OR2V1 ENSG00000247049 ENSG00000285578 LINC01622 ENSG00000280916 AL031768.1
LOC100507336 FAM217A TEX56P TFB2MP1 FARS2-AS2 LOC105374901 AL158817.1 ENSG00000287002 ENSG00000219375 ENSG00000183674 ENSG00000233656 THAP12P5 AL022724.2 AL157373.2 AL008729.2 ENSG00000217078 ENSG00000216364 ENSG00000286631 ENSG00000287483 DCDC2 ENSG00000217805 ENSG00000217408 SLC17A3 U91328.3 ENSG00000224447
H1-1 H3C1 HFE H4C6 BTN2A3P LOC100131289 H2BC16P H2AC16 H1-5 ENSG00000291008 ZSCAN16 ZKSCAN4 ZKSCAN3 GPX5 RNU6-930P ENSG00000230056 HLA-F-AS1 ENSG00000227758 ENSG00000273340 AL645939.4 HLA-G HCG4P8 HCG9 DDX39BP2 HLA-L
MIR4640 MUC22 ENSG00000222895 POLR2LP1 AL662844.3 USP8P1 ENSG00000229836 LINC01149 ENSG00000256851 LTA ENSG00000289406 LST1 ENSG00000289282 LY6G5C ENSG00000244255 TNXB ENSG00000286974 MIR6833 HLA-DOB RPL32P1 COL11A2 ENSG00000229596 ENSG00000204188 LINC01016 SPDEF
RPL7P25 ENSG00000272374 ENSG00000216412 TBC1D22B TMEM217 TMEM217B ENSG00000286672 ENSG00000204110 MIR4462 GLO1 ENSG00000231150 GLP1R LOC105379699 TREML2 ENSG00000225690 ENSG00000223946 PTCRA ENSG00000272170 MIR4647 ENSG00000279076 CLIC5 ENSG00000229349 CENPQ MMUT RHAG
ENSG00000289276 GSTA3 ENSG00000146147 KHDRBS2 ENSG00000262651 AL646090.2 AL593844.1 COL9A1 LOC100132834 LOC100422453 COX7A2 ENSG00000231533 AL132875.3 ENSG00000215477 ENSG00000213204 CFAP206 PNRC1-DT GJA10 ENSG00000226455 ENSG00000220908 ENSG00000213187 AL022067.1 RNU6-527P LINC02532 ENSG00000234206
NR2E1 RNU6-653P GPR6 ENSG00000286691 LOC105377940 LINC02518 AL050331.2 RSPH4A RNU6-1286P ENSG00000218180 TRDN-AS1 TMEM244 ENSG00000280155 TAAR6 VNN1 VNN3P RBM11P1 TARID AL121970.1 ENSG00000286646 RPL7AP37 OLIG3 CCDC28A CCDC28A-AS1 LOC100129844
LINC02941 RAET1G AL078582.1 SYNE1-AS1 ENSG00000217372 OPRM1 ENSG00000287092 ENSG00000289830 ENSG00000220347 AL355297.3 ENSG00000213076 LOC124901449 PNLDC1 AL139393.2 ENSG00000286805 PACRG-AS1 Z97205.2 LINC00602 ENSG00000216624 AL627443.3 TBXT LNCDAT ENSG00000231654 AL353747.2 UNC93A
FRMD1 AL009176.1 LINC00242 ENSG00000273151 CYP2W1 LOC105375303 AC074389.3 MIR4655 GRIFIN MIR4648 RPL21P72 MIR4656 PAPOLB RBAKDN OR10AH1P ZNF890P MIR589 SNORA80D AC073343.2 LOC107986763 AC006042.4 LOC105375148 AC004160.1 SCIN LOC107986768
SOSTDC1 MACC1 GIRGL LINC01162 RPS2P32 NPY AC003093.1 ENSG00000289053 HOXA3 HOXA6 ENSG00000276496 ENSG00000278334 ENSG00000278592 AC004080.2 AC004080.17 EVX1 EVX1-AS ENSG00000235669 ENSG00000283618 ENSG00000223419 AC008080.2 BMPER NPSR1-AS1 ENSG00000270889 LOC105375233
ENSG00000231916 TRGV9 ENSG00000225992 TRGV3 ENSG00000106540 AC004837.3 LINC01449 AC010132.1 PGAM2 AC017116.1 MYO1G PKD1L1-AS1 DDC ENSG00000288798 AC005999.1 ENSG00000230564 PHKG1 GUSBP12 MIR3147HG MIR3147 ENSG00000280225 VN1R28P SAPCD2P2 ZNF680 ENSG00000286456
BNIP3P11 ZNF273 AC073210.3 ENSG00000237026 RPL35P5 AC006013.1 LOC105375344 NSUN5P2 LOC124901671 AC211433.2 NSUN5P1 CCL26 CCL24 DTX2 ENSG00000237620 AC004921.2 RPL13AP17 ENSG00000226230 ENSG00000289996 RPL7P30 ENSG00000235243 GRM3 ABCB1 STEAP4 DPY19L2P4
AC079760.1 AC000120.1 SAMD9L HEPACAM2 CALCR AC003092.1 ENSG00000219807 PON1 PON3 ENSG00000290101 LOC107986822 MIR3609 CYP3A43 LOC100128334 MIR25 MIR93 MIR106B ACTL6B EPO MUC3A MUC12-AS1 RN7SKP54 CLDN15 ENSG00000288749 POLR2J
RASA4B ENSG00000233297 PMPCB ENSG00000270764 ENSG00000243193 LOC100421901 ENSG00000287011 ENSG00000243243 ENSG00000287829 WNT2 FEZF1 SLC13A1 ASB15 ASB15-AS1 IMP3P2 RNA5SP242 RNA5SP243 KCP LOC392787 LINC03008 CPA1 ENSG00000223436 ENSG00000273297 AC083870.1 AC083862.2
FAM180A ENSG00000103200 OR9A4 ENSG00000242736 TRBV6-7 TRBV12-5 TRBVB TRBJ2-1 TRBJ2-2 TRBJ2-2P TRBJ2-3 TRBJ2-4 TRBJ2-5 TRBJ2-6 TRBJ2-7 TRPV6 ENSG00000272619 EPHA1 EPHA1-AS1 TAS2R62P OR6B1 ENSG00000290816 GHET1 ENSG00000231397 AC004877.1
RARRES2 REPIN1-AS1 ENSG00000284048 GIMAP5 MIR3907 CRYGN ENSG00000204894 SEPTIN7P6 ENSG00000270405 AC006348.1 DPP6 AC099552.5 AC006357.1 AC006372.2 AC004863.1 FAM87A MIR596 ENSG00000289473 ENSG00000275461 AC018398.1 AF287957.1 LOC124901872 DEFB1 ENSG00000290357 ENSG00000284698
RN7SL178P LOC100420053 FAM167A-AS1 ENSG00000255052 RNU6-842P ENSG00000271654 AC025062.3 RPL30P9 AC105206.1 ENSG00000248235 CHILL1 STC1 GNRH1 ADRA1A AC090820.2 NRG1-IT1 DUSP26 LOC124902062 AC091182.2 ADRB3 ENSG00000285880 AP006545.3 AC069120.1 ADAM3A ENSG00000254067
RPL7AP80 LOC100420944 ZMAT4 AC009630.4 NKX6-3 ENSG00000234713 ENSG00000254070 LINC00293 ENSG00000287959 LOC101929268 AC022915.3 CLXN SNTG1 RNU6ATAC32P SOX17 ENSG00000274310 ENSG00000270275 AC104051.1 AC113143.3 AC091173.1 SRPK2P1 LINC01414 MIR124-2 SNORD87 PPP1R42
ENSG00000253173 AC027018.1 MIR2052HG ENSG00000270866 LINC01109 ENSG00000253919 LOC124901966 RNU6-1213P FABP12 ENSG00000290914 SLC10A5 AC060765.1 DCAF4L2 ENSG00000233778 AC068189.2 ERICH5 RPL19P14 RN7SKP85 RGS22 LOC124901990 AP003472.2 NACA4P ENSG00000289048 AP002907.1 ENSG00000250929
AC025370.1 DPYS LINC01608 LOC105375713 ENSG00000244642 LOC124902013 KLHL38 ENSG00000250727 LOC101927657 LOC105375750 CASC8 LOC124900269 ADCY8 AC105180.1 AC107375.1 AC011676.4 GPR20 ENSG00000289263 ENSG00000253196 LY6D AC083841.2 CYP11B1 ENSG00000291308 ENSG00000254812 AC109322.2
WDR97 MIR6848 MIR939 ENSG00000255182 AC084125.4 DDX11L5 ENSG00000231808 DMRT1 DMRT2 AL137071.1 AL359095.1 MIR101-2 AL158147.1 ENSG00000237553 ACTG1P14 ENSG00000275130 AL353595.1 AL161449.2 LINC01235 ENSG00000289185 ENSG00000288876 NFIB-AS1 FREM1 ENSG00000215237 ENSG00000291185
HACD4 ENSG00000235108 ENSG00000277653 LOC105375992 ENSG00000280683 TMEM215 SPINK4 ENSG00000231991 AL356489.1 AL356489.4 PRSS3 TRBV29OR9-2 RNU4ATAC11P CCL27 ENSG00000288583 AL589645.1 SPATA31G1 LOC101926948 SIT1 ENSG00000288571 ENSG00000250850 LINC01627 AL513165.1 FAM240B CNTNAP3
ENSG00000237846 ENSG00000284116 ENSG00000212952 FAM88E RNA5SP284 AL627230.1 FAM27B ANKRD20A1 MAMDC2 ENSG00000225947 LOC101927234 TMC1 LNCARSR NPAP1P6 ENSG00000235298 SLC28A3-AS1 LINC02872 ENSG00000232743 ENSG00000238110 MIR4289 BX470209.2 AL157827.2 EEF1DP2 AL390760.1 MIR548AU
ENSG00000232063 LOC100421692 MIR23B MIR3074 MIR27B MIR24-1 AL354861.2 MIR1302-8 KRT18P13 PTCSC2 AL354726.1 MIR6854 RN7SL75P ENSG00000230161 ENSG00000234502 ENSG00000289079 ENSG00000270332 ENSG00000242111 MIR32 PALM2AKAP2-AS1 RNU6-1039P SHOC1 MIR4668 ENSG00000225513 RPL32P22
SLC46A2 DELEC1 RN7SL181P MIR4478 MIR601 ADGRD2 NR5A1 FXNP2 ENSG00000287782 AL356309.1 DENRP4 LCN2 ENSG00000179082 AL353803.5 ENSG00000236658 PLPP7 PRRT1B RN7SL328P AL160271.2 ABO SNORD36A SNORD36B SNORD36C MIR3689C LCN8
ENSG00000198454 ENSG00000236394 AL807752.2 SLC34A3 STPG3 MIR7114 MIR602 ENSG00000290588 MT-TT MT-TP ENSG00000225661 MIR3690 ENSG00000236017 ZNF839P4 HADHBP1 PNPLA4 RNA5SP499 FAM9B GPR143 ENSG00000278218 ENSG00000289959 AC079171.1 ENSG00000197582 EGFL6 CA5B
LOC101928389 PCYT1B VENTXP1 IL1RAPL1 ENSG00000235510 ENSG00000234355 AL121578.3 AF241728.1 AL592164.1 LINC03099 ENSG00000237661 ENSG00000189145 ENSG00000237206 AL023574.1 MAOB NDP-AS1 EFHC2 LINC01204 RP2 ENSG00000237351 ARAF ENSG00000289890 CFP ENSG00000188459 AC231533.1
KCND1 MIR500A MIR362 MIR501 SHROOM4 MPV17L2P1 AC233728.1 TRO SNORA11G ENSG00000288739 FAAH2 MIR223HG MIR223 CXCR3 ENSG00000237265 CXorf49C ENSG00000277577 ENSG00000291306 MIR421 MIR374B MIR374C FGF16 GPR174 TENT5D CHMP1B2P
SH3BGRL HMGN5 DACH2 ENSG00000231643 TAF7L GPRASP1 IL1RAPL2 TBC1D8B ENSG00000204053 NCBP2L RTL9 PAK3 ENSG00000241743 SSU72P1 HTR2C RBMXL3 LRCH2 BX119904.2 ENSG00000270619 SNORA69 TMEM255A LAMP2 AC002377.1 UBE2V1P16 ENSG00000237331
RNU6-122P DCAF12L2 LOC105373334 GPC3-AS1 ENSG00000232068 PLAC1 ENSG00000228372 LOC124905271 RNU6-972P Z96074.1 SOX3 MAGEC1 ENSG00000271175 AC002368.1 RPL19P21 PRRG3 CSAG1 MAGEA12 CSAG4 LOC124905237 PNMA6E BGN RPL18AP16 PLXNB3 SRPK3
AVPR2 MIR3202-1 MIR3202-2 SNORA36A MIR664B TMLHE IL9R TBL1Y AMELY RBMY2MP DUX4L17 GYG2P1 ENSG00000226863 ENSG00000114374 ENSG00000286009 UTY TBL1YP1 AC009494.2 ENSG00000271123
